Organism: Homo sapiens
Source: TransmiR v3, ChIP-seq

Level 1: binding at a predicted promoter (3):
- hsa-mir-10396a
- hsa-mir-12136
- hsa-mir-3648-2

Level 2: binding at a promoter supported by high-throughput data (1):
- hsa-mir-4485

Transcription factor: HDAC9 (histone deacetylase 9)
